Organism: Caenorhabditis elegans
Source: Gene Ontology annotations
Aspect: cellular component
Evidence codes: IBA biological aspect of ancestor

Genes annotated directly (1):
- epg-8 (MRG domain-containing protein): is active in, IBA

GO term: extrinsic component of phagophore assembly site membrane
The component of the phagophore assembly site membrane consisting of gene products and protein complexes that are loosely bound to one of its surfaces, but not integrated into the hydrophobic region.
Identifier: GO:0097632
Synonyms: extrinsic to phagophore assembly site membrane
Parent terms: is a extrinsic component of organelle membrane; part of phagophore assembly site membrane
